GO term: glutamyl aminopeptidase activity
Species: Xenopus laevis
Database: Gene Ontology annotations
Description: Catalysis of the release of a N-terminal glutamate (and to a lesser extent aspartate) from a peptide.
Identifier: GO:0004230
Parent terms: is a aminopeptidase activity
Aspect: molecular function
Evidence codes: IEA electronic annotation

Genes annotated directly (2):
- enpep.S (glutamyl aminopeptidase S homeolog): enables, IEA
- enpep.L (glutamyl aminopeptidase L homeolog): enables, IEA
